X-linked spondyloepiphyseal dysplasia tarda
Saccharomyces cerevisiae S288C, Alliance of Genome Resources disease annotations

A spondyloepiphyseal dysplasia that is characterized by impaired growth of bones of the spine and the ends of long bones in the arms and legs and has material basis in mutation in the SEDL gene on chromosome Xp22.

Identifier: DOID:0080362
Synonyms: SED tarda, X-linked; X-linked SED; X-linked SEDT
Parent terms: is a spinal disease; is a X-linked recessive disease; is a spondyloepiphyseal dysplasia tarda
Evidence codes: IEA electronic annotation; IMP mutant phenotype; ISS sequence or structural similarity

Associated genes (1):
- TRS20 (TRAPP subunit TRS20): implicated via orthology, IEA based on TRAPPC2 (Hsa) | implicated, IMP PMID:24329977; ISS based on TRAPPC2 (Hsa) PMID:24329977
